# CA2 field, right

Organism: Homo sapiens
Source: Harmonizome dataset Allen Brain Atlas Adult Human Brain Tissue Gene Expression Profiles
Set type: tissue
Association: gene-tissue associations by differential expression of gene across tissues
Measurement: gene expression by microarray

High expression (1639):
TTC19, CAPZA2, NUTM2F, LOC391334, PNO1, PPP2CB, EXT1, RGL1, ACTG1P4, UBQLN2, COX8C, LOC728673, MIR22HG, EPS15, CCDC43, UBR3, AKIRIN2, SLC9A2, GHSR, POTEKP, PDK3, LOC100418883, CWF19L2, DAGLA, NANS,
DMXL2, CSMD2, FNIP2, SCN10A, ARL15, PF4V1, UBXN2B, NRIP3, BOC, MYCNOS, LONP2, UBLCP1, SUSD4, SH3BGR, UBE2E2, SNX8, TGFB2, F12, SDAD1, PAQR9, IDH3A, WASL, PPM1E, AP1AR, UBE3A,
LCN1, CAPRIN1, ITPK1, PNPLA3, ABHD12, DGKH, ABCE1, NDUFAF6, PPP2R5C, KCNK6, TTC3, UHMK1, NLGN2, CASD1, CTPS1, OLFML2B, SUSD5, DYRK2, SERTM1, EPHA5, NCKAP1, TMEM150B, TIPRL, YWHAE, CHP1,
DCHS2, GLRX, ABI1, SPATC1L, MORC1, TRHDE, PRDM8, NLGN1, CAPZB, GRIK4, WDR7, TSPAN5, PPP1R2B, POTEM, NLGN4Y, SNHG20, TIPE3, ACTR2, WNT2, VPS37B, CORO1C, NOS1AP, KAT14, GOLGA7B, B3GALT5-AS1,
WDR47, VPS50, CPNE4, ANKRD29, B4GALT6, BPNT2, PRICKLE2, GUF1, TSC22D1, MGC45800, IRS2, ABL2, TENM3, NEK2, ARHGEF3, YWHAEP5, PCDH1, HHIP-AS1, TOMM34, PLPPR5, ITGA9, VCPKMT, KYAT3, LAYN, POLR1G,
TRAPPC6B, LOC442517, EXD1, CHCHD6, ATXN10, LONRF1, NR3C2, ARFGEF2, RAB39A, ATP1A4, POPDC3, ITGA4, NECTIN1, CLMB, CFL1P1, CPNE8, KIFBP, ANO5, NT5DC3, RTN3, DUSP4, NECAB1, TMSB4X, FZD7, COPS9,
OCIAD2, SLC67A2, TBC1D30, DENND10, ARPC4, ZNF189, KIT, TBPL1, LSAMP, PIM2, LRP12, ACTR3, SOCS2, SIGLEC6, LYNX1, ACTB, WDR26, ELMO2, MED29, CNR1, RTF1, ACP4, SOFU1, RBM34, AFF2,
SLC24A3, GRK3, RARRES1, SPOCK1, ALPK1, REM2, HGF, PRKCA, PCDHB2, PLAA, PRXL2A, KPNA3, ASNS, PFN3, LHFPL2, SOSTDC1, RSPO3, SYPL2, DUSP23, PPP2R5E, SCN3B, PPME1, LOC100288929, MRPL3, PTPN1,
ATF5, MRPL1, ACP2, MAP2K4, STXBP5, LOC729603, LY6H, PPP3CB, SMARCA1, MEGF9, COL25A1, ECHS1, CHIC1, SMTNL2, ZNF517, NUFIP1, CACUL1, BNIP3, NOCT, MRTFA, JDP2, CACNA2D3, FGF13, NCOA2, DNAJC24,
NAPG, DNAJB5, ZBTB9, TDRD9, TMSB4XP8, GINS2, VTA1, KCNMB2, CTAGE10P, RASSF5, PFN2, LOC646903, FKBP5, KCNG2, IL34, STIM2, ATP2A2, SEH1L, NPY2R, AGK, LSM11, SYNJ1, DYNLL1, PA2G4, METTL1,
DCDC1, PARP8, TSPAN18, PLA2G3, TRIM2, ADD2, SH3RF3, RBBP5, NDRG3, VSTM1, EPB41L4A, ANKRD33B, ZNF648, ZNF804A, RGS14, BBLN, IPO11, UCHL3, PELI1, RNF182, MYLK4, MAP4K3, APC, MSH3, NCEH1,
UCHL5, SLC34A2, CLMP, RAP1GDS1, AAK1, ITM2B, PPP2CA, BIRC3, TRPC5, CARMIL2, FOXD4L4, GALNT18, ANKRD27, KSR2, MRPS11, CCDC87, EMC8, BASP1, ATP1A3, CAMK2B, C1orf52, VWA7, CCBE1, WIPF3, FASTKD2,
TRAF5, SLITRK3, UBE2W, CSNK1G3, PDHA1, LMBRD2, SRD5A1, PCDH8, RNF185, TXNDC17, DCC, RNF6, GABRA5, DTNB, ZFYVE27, GEMIN8P4, C6orf120, RFC5, SORT1, CPNE6, LOC100294033, GMCL1, SNAPC3, NNMT, MECR,
MED7, SPRY1, ARID1B, YWHAB, ATRN, SLC25A16, PCDHAC2, KSR1, PTPRK, FBXW11, TMC5, LEF1-AS1, SEPHS2, CNIH2, TCAF1, PTPN9, AGPAT1, LINC00654, NEURL1B, KRTAP19-1, ARF1, OTOP3, RICTOR, KCNN2, DNAJC14,
WASF1, PHACTR2, PKP2, TSPAN14, PAFAH1B1, PRKCE, SH3RF1, LOC401777, GRIK5, CCL17, SLC17A7, KLHL11, AOX1, PEX26, SCN8A, SLC25A22, FABP3, DNAJC6, SYN1, CRMP1, CELSR3, DDX10, OR2G6, NDFIP1, PCOLCE2,
THY1, MAP3K7, PACS1, TRNT1, OR4D10, CLPSL2, ZDHHC19, ZWINT, CACNG8, RAP2B, CSHL1, SLC25A46, RTN4RL1, TNFRSF10B, PCDH20, LTV1, DNAJC25, ATP6V1E1, FBXO21, USP9X, NCAPG2, DOK3, OR51A7, KLHL2, BTBD1,
RALGPS2, ASTN1, LIPG, BZW1, STC2, TMEM242, GMCL2, QTMAN, SHANK2, UBAC2, TTC39C, MOCS2, ATP5PB, ZNRF4, PGBD5, PJA2, MR1, RHOT1, KLF12, CLINT1, PRRT1, SLC1A1, LINC-PINT, FUOM, GABRB3,
TMCC2, DBN1, EAF1, CCNC, KCTD13, DSTN, AJAP1, MRGPRG-AS1, ZC3H15, COQ2, RNF157, NRP1, ABHD2, SMPD3, PRCC, NELL2, DOCK9, PPP3R2, CT47A11, PI15, RAMP1, ARPC2, JADE3, PGAP4, FAM174B,
HSPA4, ECPAS, TFAP2C, CCL16, NUP93, CDC40, LGI1, WNT10A, WNT3A, ARHGAP44, RIMBP2, CA7, TSNAX, CACHD1, B3GNT4, GPR22, TSLIG3A, CCDC85B, BCAS4, AP2B1, HTR1A, MFSD12, ABCC1, EGF, PDHX,
SLC47A1, RXFP3, ZNRD2, CDK5R1, KCTD12, ROCK2, LMAN2, AVL9, NAPB, ANKRD20A7P, LIG4, CHRNA1, CSNK2A3, DAPK1, ZNF467, CNKSR2, TRPC4, VPS13A, ATXN7L2, HMGCS1, ZNF615, DGCR2, SELENOI, ELMOD1, NHSL1,
NKD2, ACVR1B, RNASEH1, MLLT3, EPHA4, VDAC1P1, BLTP3B, BPIFB3, CBFA2T2, RNF44, ICA1L, SDK1, PCDHB3, AGAP2, PTGR1, RELB, SMYD3, MGAT4C, KRTAP22-1, ST6GALNAC5, CRYBB3, FKBP1B, TRIM49, GNAO1, C3orf52,
CASP14, CHPF, GRID1, PPP4R4, ELAPOR1, GLRB, SLC30A9, NEUROD6, BHLHE22, EPHA5-AS1, PAIP1, GLO1, MYCL, SANBR, YWHAH-AS1, PEDS1-UBE2V1, FOCAD, MOB1B, DOCK4, LOC391722, CDK14, PGBDF, ARL6IP1, LOC100130331, UBE2Q1,
CLSTN2, LRRC2, NSF, SLC49A4, SCO2, LGALS8, VXN, WDR1, NOG, PPP1R13B, ABHD6, DLEU7, TCL1A, SLC25A45, HEATR5B, SLC66A2, TSPAN16, LARP1, FAM241A, NNT, LRRC8D, FAHD1, HUNK, SEZ6L, ARPC1A,
EGLN1, TSFM, HS3ST4, CYFIP2, TOR1AIP2, FILIP1, MAGEE1, DCDC2B, RBM18, GRM5, FAM201B, HIGD2B, KCNJ6, LY6E, TNNI3, WARS1, TOR1A, CFAP107, ARHGEF6, E2F3, SNAP91, ZFP1, SNX2, TRUB1, ZNF503,
ACSL4, MMP17, IMPA1, DIPK1A, TMEM198, SPHKAP, UBL4A, WBP11P1, NLGN4X, LHX2, SKP1, CDC42, GFOD1, YARS1, FBXO43, RARA, LACTB, ZNF277, CCDC32, PLXNA4, PUS7, CYSRT1, OR10A4, C7orf57, DIO3,
SMAP1, IQSEC2, IL27RA, HS6ST3, SMIM1, HYCC1, FAM151B, CNOT9, GSKIP, FOXD4L3, MIR7-3HG, PCDHA3, CEACAM21, SEMA6B, CDC5L, LPCAT1, JMJD4, CDHR5, CPT1C, ARV1, SPANXN2, FBXO10, LINC03042, B3GALT6, OR5V1,
PANK3, TMT1B, AK5, DEAF1, RAB6A, SLFNL1, EVPL, STRADB, PTGFR, C1QBP, CHCHD3, HSPH1, SLC2A3P1, CABP2, LOC100130856, RAPGEF5, CNTN1, PTPRN2, RGS9BP, C16orf78, ZNF883, HNMT, MINK1, ZNF703, NF2,
SEC23IP, CADM2, RAB2A, CMIP, POMT1, UBE2B, HERC4, ATL1, RAB39B, TRIO, TFDP3, SLA, CLSPN, HPCA, GRIA2, FLJ38576, NOLC1, CFL1, CYB5B, CUL5, NCR1, FLVCR1, SOX5, GPD2, CACNA1E,
CIBAR1P2, C8orf48, B4GALNT1, AHDC1, MEF2D, MYL12B, FURIN, NCLN, PRKAG2, EFCC1, SPACA1, ZPR1, SHISA7, COL24A1, CABP7, MAD2L1BP, KRTAP4-8, SRP14P1, YWHAZ, SHISA6, GIP, WDR37, RAB8B, SYT17, OPCML,
TFF2, LOC441666, MAPK1, TFR2, PI3, PSMD1, BAAT, GRIN2B, CNTNAP1, LATS2, RTN4RL2, LOC100132249, NKIRAS1, ZNF746, CXADRP3, SULT4A1, RYR2, EIF5A, GDAP1, NR4A3, SERGEF, ARHGEF11, EPHX3, TMEM250, PTGER4,
MXRA5, GNAZ, DBT, CCDC71L, ATP1B1, PPARD, ATP6AP2, RALYL, HNRNPKP3, FILIP1L, GTF2H1, PAGE1, LOC148709, PAPSS1, NACC1, CEP19, ARL6, ZMAT3, POLR2L, OR4D6, CLDN18, GALNT17, CCNH, CHMP1A, DENND1A,
TTPAL, ELOVL4, TBC1D28, ZC3H12D, ZNG1F, GTPBP4, PGAM4, NALF1, FLT4, CSNK1G1, RITA1, CALM2, TTC13, STX6, NOTCH2NLA, MESP2, YWHAH, PAPOLG, SPEG, ZNF239, TMEM74, CDC37L1, FAM171A1, PTPRU, SLC7A1,
PLK2, COX6C, PCDHGC5, CSNK2A1, MED12L, KIAA1671, IQCJ, MOB4, ARL8B, RAB3D, CALM3, ADCY9, HYKK, QSOX1, SCGN, ADAMTS3, SUPT20HL1, TPM1, AP3S1, CCDC6, REEP6, ZBTB2, LARGE2, USP6NL, DGKG,
USP12, SLC22A1, MTCL3, GGPS1, SNX4, SARAF, HOMER2, MARK4, SYNGAP1, FAM204A, NDUFAF5, USP6, B3GAT1, CELSR2, RSRC2, LOC728470, VAMP2, B3GAT2, ZDHHC23, FAM53C, PDHB, USP32P1, RECK, ACTBL2, ATP2B3,
MANSC1, WDR77, LCE1A, EIF4E3, PCNX3, RBM11, LOC344382, PRKCG, RHEB, BEX3, ACP1, NDUFB2-AS1, KCNQ5, ERLIN1, PPFIBP1, RDH14, LZTS1, NAPA, CHMP7, LINC02693, GPR25, C16orf54, FDX2, FBXL18, GNAQ,
MAPRE3, STX11, CCNF, SPATA31G1, TRIM6, CDC42BPB, RAB11FIP2, BNIP3L, PYY, PDS5B, FAM25A, BBS7, NRSN2, S1PR4, PSMD8, CSRNP3, TMEM95, PPP1R9B, SLC30A2, PLPPR2, CERS6, OSR1, ICAM4, KCNQ2, ROPN1L,
EIF3CL, LDOC1, C3orf70, ENOX2, SLC3A1, CCNY, TMEM150C, LEMD3, LOC149351, CARM1, TMA16, MARS1, FST, GRIP1, SMIM3, PRLHR, TAP2, ENTPD6, FOSL2, CATSPERZ, INTS5, LIMD2, BEND4, DCUN1D1, HHIP,
CHST1, SV2B, WNK4, SUB1, LEPROTL1, CPLX2, MSLN, ITIH6, HERC3, SYT1, C3orf22, USF3, OR10A5, KIF3A, FHL2, ACVR1, PCLO, DCAF13, DLG2, UTP4, TLK1, TMEM252, PTPRE, FAM43A, NPTXR,
TRIM23, MYOD1, MARCHF5, ERICH1, ORC5, NR5A2, IGKV1D-8, B4GALNT3, SMCO3, ATP6V1D, PPP1R2, DNAL1, MYRF-AS1, SLC35F2, FAR2, RAB6C, ACVR2A, PLAGL1, NAP1L2, FGFR1OP2, CDK17, NBN, PLAC8, ANK2, SNAP25,
CFAP276, TTL, SIGLEC15, PREPL, RNF10, ADH4, SIN3B, STX7, CTRB1, RLIMP3, ARMCX3, CIB3, GPR132, HTR3A, B3GNT1, OR1F2P, FLJ45079, AZU1, CACYBP, HORMAD2, ZBTB11-AS1, JAZF1, DNAJB11, GUCY1A2, HCFC1,
FUT3, ZNF71, RAB1A, LANCL2, SEPTIN3, CEP120, S100P, GOLPH3, LOC440934, ZNF18, ARHGAP28, PPP1R11, QPCTL, CNIH3, LOC100132304, RPGRIP1L, STRA6, LINC01554, TRPC2, SRD5A3, KRAS, TOGARAM1, ZNF286A, CEBPA, ZNF184,
FOXI3, OR14A16, PLPPR4, NEUROG2, NDUFA5, FEZF2, MYPOP, FGFR1, TXNL1, DNAJC16, OR2T1, CSAG3, SKA3, PRSS57, LOC728739, ARRB2, YAF2, MTMR6, NIP7, MISO1, C6orf62, DUSP5P1, CD300LD-AS1, EIF4G3, MAPK8IP3,
DDX10P2, LGALS14, CTRB2, M6PR, MTMR1, SLC16A2, CCDC169, KCNA5, IGFBP3, GRIA1, RYR3, FOXB2, RANBP9, HNRNPCL1, CALU, APOA4, OR6M1, EHBP1, KRT15, PRSS47P, SCGB1C1, NSDHL, GRIA3, KLK4, CD300LB,
PCNX1, SERINC3, CDC45, HACD2, CXADR, GPATCH11, PIERCE1, RSPH14, ACTR8, MED21, FGF8, RPP38-DT, GAS2L3, FAM174A, TMEM33, LIN54, ACTR3C, FAM78B, BRMS1, ZDHHC14, OLA1, ZNF843, PTPRS, MTFMT, NAMPT,
CAP2, FSCB, LINC01551, CST2, CLXN, COA8, ARPC3P3, KLHL5, LARGE1, DYRK1A, AKAP19, EVPLL, LOC100129361, API5, SIPA1L3, CXCL17, DRC9, ABCG8, ATP5PD, FERMT3, PIP5K1P1, DLG3, KLK2, NEUROD2, LANCL3,
MRGPRX4, RFPL3S, SLC35F5, OR14C36, GLYR1, MCU, UPK3A, DRG2, DCANP1, PMM2, SPC24, PANK1, POLR2A, RAD18, SLC6A6, DPP6, RBFOX1, MASP1, APOBEC3B, PROS1, B3GNT7, USP38, SULF2, ATP6V0E2-AS1, DEFA5,
LINC00319, RIPK2, TSHB, FARP1, MOXD1, CAB39L, LINGO1, RAC1, HUWE1, PTPRO, HOXB7, YJEFN3, FOXJ3, PSORS1C2, SLC39A2, DDI2, PPP6C, MAP3K8, TIMM29, POM121B, TNP2, E2F2, CEBPB, NEDD4L, SCAMP5,
CMAS, ADGRF5P1, LGMN, PTPRG, LINC01547, TRAF3, ARSB, BRD3OS, OSTM1, CCDC25, FXYD7, FKBP1A, SLC9A6, ARHGDIA, ZNF510, IFITM5, NXNL2, PARVA, UBE2NL, RNPEP, VPREB1, HNRNPLL, OR10A2, CCDC34, ACTR3B,
ANKS1B, HOXC12, APLF, RIMS1, TACC2, CST7, LOC100128979, BSN, POLR1B, DCAF11, KCNAB1, BCL9, GPR15LG, GGN, ABRACL, RGS7BP, GRSF1, MRC1, RASL11A, LINC02877, OR2M7, FBXL2, FIBCD1, TMEM208, MNX1,
UBAP2L, SERAC1, GDF5, LARS1, LOC100128174, DUSP19, TRPC1, SACK1H, DSTYK, ZDHHC24, BHLHA15, GMIP, WFDC3, OR10G8, NPTX1, ITFG1, ATP6V1H, EME1, ALDH3A2, ASIC2, LOXHD1, APOOL, PCDHGA1, ANAPC7, SEMA4B,
LRRTM1, CYB5R5, DSCR4, ARPC5, SHOX, CCN2, UBE2V2, ME3, EPS15L1, COPS3, RAPGEFL1, LOC441228, NRG3, PTGER2, LRFN5, DHCR24, ZDHHC3, LPAR3, LHFPL5, FUT5, UCN3, ATAD1, ACTR3BP2, ROPN1, CPE,
TAFA1, HSP90AB1, C2CD2L, ATF2, CCDC9, SYT5, OPA3, RAB3A, RASGRF1, STRN3, LRRN2, PSMD13, NOVA2, SYT3, FLJ45248, TYW2, LRRC4B, LOC100133211, CHST8, SLC8A1, GML, ENTPD7, GSR, ADGRB3, PRR23A,
CNOT12, DUSP3, CD99P1, ATP6V0B, PORCN, KIAA0753, ERCC8, ING5, LOC284441, USP33, OR7G1, ENO4, TSR1, RPL26L1, FUBP1, CDH16, TRIM64EP, TRAPPC14, FLJ11292, FLRT3, CSNK1D, KRT85, LYLDT1, NPTN, PPFIA3,
SSTR3, MARK1, KRTAP13-1, CFAP206, NPY6RP, NAV1, TESC, PANK2, ZBTB7C-AS2, ZDHHC22, GRM7, TPRG1L, TOP1P2, EFR3A, SPEM1, MAGEA5P, TSC22D2, CHRM1, KDELR3, OGFRL1, ARHGAP11B, UBE2DNL, CHM, ZNF667, DYNC1I1,
PDE4D, KRTAP10-2, GOLGA5, VPS26B, DCAF7, NIPA2, FMO1, RAB38, NEU3, PYCR3, GGNBP1, USP14, JAK3, SNTG2, NAV3, SETP10, PCDHB13, OR4C15, ZNF639, NDUFAF7, PSMA4, GJD3, B3GALT1, RAD23B, NECAP1,
BTNL9, MOCS3, FAM222B, PRKCI, MED15, LOC729222, TMEM105, PVT1, FOXD4, SSBP1, TMEM151A, DACH2, TRMT6, NBEA, SCAF4, CACNB1, PRSS8, NDUFA10, MAJIN, PPY, ALDH5A1, HOXD8, KMT2D, ZNF613, TAF5L,
TRIM49B, RNF24, CBX4, SLC17A4, GOLGA2P7, MB, NFYB, OR11A1, TTC24, LOC100287852, COLEC10, MCMDC2, FERD3L, DYRK1B, HYLS1, FIRRM, KCNA3, GZMB, ZNF730, PPY2P, NGF, FGF4, CHRNG, OR2A1, ASF1B,
KCNQ4, NEUROG1, TNFRSF19, LOC393078, OR2A14, TACSTD2, VPS8, KIF3B, CGB2, SF3B5, RERE, TXNDC9, IGSF9, FRMPD4, SETMAR, PAX8-AS1, XRCC6P5, ATP13A5, RAB3GAP2, VCF1, ERCC2, ZNF287, STRAP, CAPSL, APOL6,
SUN5, SEC61B, REP15, PTPN13, KLHDC8A, OR2AT4, LINC00475, EFR3B, ZNF440, PRM2, ANXA7, STRN4, GABRP, LOC554207, SNX20, CHGB, SHBG, PID1, ADRA1D, FBXO34, GDPD4, C8orf33, PTPN7, NDUFS5, LOC375196,
GRIPAP1, DRC5, PGM2L1, HYMAI, FAM171B, RAPGEF2, BEX4, USP10, ZNF593, LOC100132977, YKT6, KIAA1191, SELENOW, VSTM5, TPO, IRF2BPL, GDNF, PPP3R1, ODAM, CCDC92, NLRP9, ATP5PDP3, PLEKHA2, DCLK1, SCOC,
C11orf86, CHERP, LOC650157, ABRAXAS2, TAAR5, SIRAL1, LRRC72, OR4A15, RABGAP1, LRRC10B, CEBPE, GPR150, ST8SIA3, NOC4L, KDM1B, MTCH2, ZBTB33, KLHDC7B, PP14571, DAP3, CDH24, TOP1P1, INHBE, SHANK2-AS3, GDI1,
GPBAR1, KRTAP10-11, HPSE, ATP6V0D1, KPNA4, CCL18, RALA, RIIAD1, DKKL1, RSPH6A, DAP, SETD3, KLHL36, SH2D3A, GAPDHS, OR10P1, WDR3, COL6A3, DPEP1, C2CD4A, TAC4, ALKAL2, PRSS21, TP53RK, PFN1,
HDLBP, ATP8A1, EPHA6, IGF2R, UCHL1, SAA1, TADA2B, KCNAB2, MLLT11, CNGB1, OR1F1, WFDC12, LRRC30, EXOC6, CORO2B, PGAM1P5, ZC3H12B, TXLNB, C5orf22, TRIM35, ZNG1A, DEFB135, HAUS2, ENOX1, SOS1,
BMS1P4, KRTAP11-1, FAM216A, PHF14, PALM2AKAP2, IGF2-AS, SPAST, KRT222, C10orf88, LOC440173, TEX44, CHST12, ARHGAP11A, MAP2, HBE1, KIF20A, PTF1A, RAB7A, AGXT, TENM4, PKP1, NOP56P2, AMMECR1, ACBD4, PIP5K1C,
MMP7, IL2RB, SNAP29, FAM186B, GNRHR, RFK, COL4A1, CADPS, PPP1CA, NUTM2E, UBE2O, LY6G6C, ARC, NHLRC4, BARX1, KCNIP2, SLC4A8, NDUFA3, ZFP69, KRTAP3-2, GPR39, BICRA, CAGE1, LCE6A, TMEM182,
SPATA2L, NAP1L1, YTHDC2, TSPAN32, NHLH2, SELE, TPRX1, BRCC3, NUS1, BEX1, FAM86C2P, TG, TEX56P, SNRPB2
